# Intestinal stem cell, Intestine

Organism: Homo sapiens
Source: CellMarker 2.0
Tissue: Intestine
Condition: normal

Marker genes (3):
- Lrg5: review (PMID 31187895)
- DCAMKL-1: experiment (PMID 19676123)
- LGR5 (leucine rich repeat containing G protein-coupled receptor 5): experiment (PMID 34700029)

Cell Ontology: CL:0000034
Papers: Doublecortin and CaM kinase-like-1 and leucine-rich-repeat-containing G-protein-coupled receptor mark quiescent and cycling intestinal stem cells, respectively. Stem cells (Dayton, Ohio) 2009 (PMID 19676123) | Physiology of Electrolyte Transport in the Gut: Implications for Disease. Comprehensive Physiology 2019 (PMID 31187895) | TNFα Induces LGR5+ Stem Cell Dysfunction In Patients With Crohn's Disease. Cellular and molecular gastroenterology and hepatology 2021 (PMID 34700029)
